Gene set: MAML2
Species: Homo sapiens
Database: Harmonizome dataset Pathway Commons Protein-Protein Interactions
Description: mastermind-like 2 (Drosophila). The protein encoded by this gene is a member of the Mastermind-like family of proteins. All family members are proline and glutamine-rich, and contain a conserved basic domain that binds the ankyrin repeat domain of the intracellular domain of the Notch receptors (ICN1-4) in their N-terminus, and a transcriptional activation domain in their C-terminus. This protein binds to an extended groove that is formed by the interaction of CBF1, Suppressor of Hairless, LAG-1 (CSL) with ICN, and positively regulates Notch signaling. High levels of expression of this gene have been observed in several B cell-derived lymphomas. Translocations resulting in fusion proteins with both CRTC1 and CRTC3 have been implicated in the development of mucoepidermoid carcinomas, while a translocation event with CXCR4 has been linked with chronic lymphocytic leukemia (CLL). Copy number variation in the polyglutamine tract has been observed. [provided by RefSeq, Jan 2015] (NCBI Entrez Gene Database, 84441)
Link: http://www.ncbi.nlm.nih.gov/gene/84441
Set type: interacting protein
Association: protein-protein associations from low-throughput or high-throughput protein-protein interaction data
Measurement: association by data aggregation

Genes (8):
- CREBBP (CREB binding lysine acetyltransferase)
- CSHL1 (chorionic somatomammotropin hormone like 1)
- DIABLO (diablo IAP-binding mitochondrial protein)
- MAML1 (mastermind like transcriptional coactivator 1)
- NOTCH1 (notch receptor 1)
- NOTCH2 (notch receptor 2)
- NOTCH3 (notch receptor 3)
- NOTCH4 (notch receptor 4)
